Organism: Homo sapiens
Source: ChEA3 tissue library, pancreas
Content: genes co-expressed with the factor in samples of this tissue

Co-expressed genes (300):
TCF23, NANOG, ZNF556, TMEM266, TSPAN10, AC073065.3, CFAP97D1, MRPS17P1, NPFFR1, MORN3, KCNG4, ZBTB8B, CYP1A2, PPP5D1P, RP11-111M22.2, SAG, HYKK, CEACAM22P, CA5A, ZNF665, CYP4F8, AP4S1, TRIM73, CCL16, SLC52A1,
LRRC57, HAMP, CFAP74, ZBTB8A, ATP1A4, PINLYP, PLEKHD1, RPS6KA5, C2orf92, ZNF70, PSPN, IDO2, ZNF891, IGHVII-30-43, PAAF1, EFCAB11, KIF6, KCTD19, DRAXIN, ARSG, DLEU1, OR7D2, ZNF713, PLA2G2C, CCDC122,
PDE6A, RP11-153I24.5, RPLP0P2, ZNF383, FAM221A, GPR37L1, ADRA1A, ZNF527, DRC8, SPATA33, MYCBPAP, SYNPO2L, TVP23A, DAND5, ADGRD2, CD300LG, OPHN1, FCAR, C5AR2, RYR3, CTD-2521M24.4, IL12RB1, WNT9B, CATSPERG, C12orf76,
MAS1, SLC36A2, TMEM116, RP11-566K19.12, ABHD1, LYPD5, ZNF793, SLC25A45, COLEC12, FBXW10, PXMP4, TSEN2, CHST12, GSTO2, PCBD2, FAM227A, AC156455.2, TMEM78, RNF222, CCDC27, PRSS40A, NUPR1, POU5F1B, ZNF835, RNFT2,
ZNF506, DNAAF1, TTC16, MOBP, YWHAQP5, RP11-307A17.2, BORCS8, LRTOMT, CCDC30, C1orf167, ADIPOQ, SLC13A4, ZNF273, CRYBB2P1, USHBP1, SFXN2, ZNF26, ZC3H12D, C4orf36, GYG2P1, ZNF716, SPRYD4, PRSS27, AC110926.4, TCEANC2,
KRT42P, KLHL33, CTC-539A10.7, GPALPP1, PCDHGA6, SLC24A4, TAF8, LGSN, ACBD7, RP11-286N22.8, BCAS4, SLC51A, CICP27, GRM6, P2RX5-TAX1BP3, PDZD7, GLIPR1L2, SPN, XKR5, STAC2, MYO15A, LRRC2, ZNF19, HERC2P8, TMEM192,
SPATA21, ISLR2, DOCK8-AS1, MYLK3, CFAP107, RHBG, DMAC2L, ASB18, TVP23C, PCDH11Y, AC004813.1, TRMT9B, RP11-124D2.7, CTC-281F24.3, SPATA31A7, SLC27A5, SLC1A6, BNIP3P28, PIGL, ASPA, CA6, HERC2P5, HINFP, SEPTIN7P2, GSTZ1,
SPATA17, SIGLEC8, AL136097.1, NUBPL, ZNF101, TMC2, RP11-809N15.3, CATIP, GRAMD4P3, SLC35E3, HELB, HLA-DQA1, CTCFL, FRA10AC1, AC111200.2, GTF2IRD2, TNFRSF9, SLC2A11, RAD51D, SLITRK5, RP11-617J18.1, NIBAN3, ZBTB3, FBXW12, INO80C,
PTCHD1, STMND1, TMEM212, CHRNB4, LILRA2, CTC-479C5.12, YAF2, CHRNA7, WDR93, C2orf81, ZNF557, RPL23AP82, RP11-331G2.6, AIPL1, ZNF426, NPAP1P2, NMNAT1, IHO1, ODF2L, ACSF3, LRRC74B, RP11-229P13.2, ZNF169, CSPG4P12, ASB3,
EFHC1, PABIR3, MRNIP, ZNF765, ZNF471, ZNF490, DFFB, TAF1L, TRPV3, CCNB3P1, RP11-583F2.1, CFAP69, CACNB4, GOLGA6L22, RP11-551L14.4, NPAP1, TCTN1, CDC20B, C12orf43, DNAAF4, AC005154.7, GABPB2, CYP3A43, IZUMO1, MTRFR,
SLC5A5, HYPK, SLC26A8, LDHAL6CP, KIR3DX1, OTOA, FAM186A, LINC03042, ZKSCAN3, SRARP, ADAM32, ZNF843, CCDC90B, AL360294.1, NME7, LPO, HLA-V, HMGB1P39, XKR9, PRR23C, AGBL1, RILPL1, ZSCAN5A, NOS2P3, HTN1,
TSLIG3C, SIGLEC10, MTO1, RP11-586D19.1, L2HGDH, CORIN, ZNF347, WFDC1, SLC19A4P, LRRD1, SPMIP8, CATSPER2, ZBTB25, C5orf63, NEK5, IZUMO2, CCDC180, AC016712.1, ATP6V0D2, FCRL2, GLB1L3, PLA2G4D, RBFOX3, STRC, INGX

Transcription factor: CRX (cone-rod homeobox)
